# positive regulation of dendrite extension

Organism: Bos taurus
Source: Gene Ontology annotations
Aspect: biological process
Evidence codes: IEA electronic annotation

Any process that activates or increases the frequency, rate or extent of dendrite extension.

Genes annotated directly: involved in, IEA (7):
- RIMS1 (regulating synaptic membrane exocytosis 1)
- SYT3 (synaptotagmin 3)
- UNC13A (unc-13 homolog A)
- MUL1 (mitochondrial E3 ubiquitin protein ligase 1)
- CPNE9 (copine family member 9)
- NEDD4L (NEDD4 like E3 ubiquitin protein ligase)
- ITSN2 (intersectin 2)

Identifier: GO:1903861
Synonyms: up regulation of dendrite extension; up-regulation of dendrite extension; upregulation of dendrite extension
Parent terms: is a positive regulation of cell growth; is a positive regulation of developmental growth; is a regulation of dendrite extension
Regulates: positively regulates dendrite extension
